Organism: Homo sapiens
Source: miEAA, miRTarBase mature

microRNAs (9):
hsa-miR-3692-3p hsa-miR-4436b-5p hsa-miR-450b-5p hsa-miR-3680-3p hsa-miR-507 hsa-miR-106a-3p hsa-miR-6509-3p hsa-miR-557 hsa-miR-129-5p

microRNA set: TIAM2
